Gene class: Skin - Langerhans cells (cell type enriched in tissue)
Species: Homo sapiens
Database: Human Protein Atlas

Genes (18):
ADGB, APOBR, CARD9, CD1E, CSF1R, FCER1A, FCGBP, HLA-DQA1, HLA-DQA2, LCP1, LST1, LTB, LY86, MR1, PLD4, PTPN6, SPN, VWC2
